# Campylobacteriosis

Organism: Homo sapiens
Source: Harmonizome dataset DISEASES Text-mining Gene-Disease Association Evidence Scores 2025
Set type: disease
Association: gene-disease associations from automated text-mining of biomedical literature
Measurement: association by text-mining

A primary bacterial infectious disease that results_in infection located_in intestine, has_material_basis_in Campylobacter jejuni, which is transmitted_by ingestion of contaminated food or water or transmitted_by contact with infected people or animals. The infection has_symptom diarrhea or has_symptom dysentery, has_symptom abdominal cramps and pain, and has_symptom fever. (Human Disease Ontology, DOID_13622)

Genes (122):
- SHMT2 (serine hydroxymethyltransferase 2)
- CIAO2B (cytosolic iron-sulfur assembly component 2B)
- CDK2AP1 (cyclin dependent kinase 2 associated protein 1)
- HTRA1 (HtrA serine peptidase 1)
- IL10 (interleukin 10)
- RPS23 (ribosomal protein S23)
- STX2 (syntaxin 2)
- TEP1 (telomerase associated protein 1)
- LRRC25 (leucine rich repeat containing 25)
- TLR4 (toll like receptor 4)
- ST8SIA2 (ST8 alpha-N-acetyl-neuraminide alpha-2,8-sialyltransferase 2)
- STX1A (syntaxin 1A)
- VPS41 (VPS41 subunit of HOPS complex)
- DENND2B (DENN domain containing 2B)
- C21orf91 (chromosome 21 open reading frame 91)
- RPS19 (ribosomal protein S19)
- IFNG (interferon gamma)
- HSPD1 (heat shock protein family D (Hsp60) member 1)
- CLPB (ClpB family mitochondrial disaggregase)
- SIGIRR (single Ig and TIR domain containing)
- IL6 (interleukin 6)
- GUCY2D (guanylate cyclase 2D, retinal)
- CLDN8 (claudin 8)
- GRPEL1 (GrpE like 1, mitochondrial)
- NRL (neural retina leucine zipper)
- CASP3 (caspase 3)
- TLR5 (toll like receptor 5)
- IL22 (interleukin 22)
- GALE (UDP-galactose-4-epimerase)
- EID1 (EP300 interacting inhibitor of differentiation 1)
- IL23A (interleukin 23 subunit alpha)
- NOD2 (nucleotide binding oligomerization domain containing 2)
- RPS21 (ribosomal protein S21)
- TKT (transketolase)
- PTPRC (protein tyrosine phosphatase receptor type C)
- OCLN (occludin)
- ATP12A (ATPase H+/K+ transporting non-gastric alpha2 subunit)
- ATP4A (ATPase H+/K+ transporting subunit alpha)
- HSPE1 (heat shock protein family E (Hsp10) member 1)
- FOXP3 (forkhead box P3)
- TNF (tumor necrosis factor)
- MTMR11 (myotubularin related protein 11)
- GGTLC3 (gamma-glutamyltransferase light chain family member 3)
- IL1B (interleukin 1 beta)
- FN1 (fibronectin 1)
- CLPP (caseinolytic mitochondrial matrix peptidase proteolytic subunit)
- IL17A (interleukin 17A)
- MUC2 (mucin 2, oligomeric mucus/gel-forming)
- NR3C2 (nuclear receptor subfamily 3 group C member 2)
- KCNH4 (potassium voltage-gated channel subfamily H member 4)
- GGT1 (gamma-glutamyltransferase 1)
- CBS (cystathionine beta-synthase)
- TLR2 (toll like receptor 2)
- TBL1X (transducin beta like 1 X-linked)
- MARVELD2 (MARVEL domain containing 2)
- IL18 (interleukin 18)
- LEFTY2 (left-right determination factor 2)
- USP45 (ubiquitin specific peptidase 45)
- ST8SIA4 (ST8 alpha-N-acetyl-neuraminide alpha-2,8-sialyltransferase 4)
- MRPL36 (mitochondrial ribosomal protein L36)
- VCAN (versican)
- MYD88 (MYD88 innate immune signal transduction adaptor)
- CD4 (CD4 molecule)
- CRIP3 (cysteine rich protein 3)
- ALB (albumin)
- NOD1 (nucleotide binding oligomerization domain containing 1)
- TJP1 (tight junction protein 1)
- HECA (HECA ribonucleoprotein granule regulator)
- CXCL8 (C-X-C motif chemokine ligand 8)
- IZUMO1 (izumo sperm-oocyte fusion 1)
- RPS10 (ribosomal protein S10)
- SDS (serine dehydratase)
- LTF (lactotransferrin)
- MPO (myeloperoxidase)
- R3HCC1L (R3H domain and coiled-coil containing 1 like)
- ST7 (suppression of tumorigenicity 7)
- LITAF (lipopolysaccharide induced TNF factor)
- OXA1L (OXA1L mitochondrial inner membrane insertase)
- ZNF77 (zinc finger protein 77)
- ST8SIA5 (ST8 alpha-N-acetyl-neuraminide alpha-2,8-sialyltransferase 5)
- WDR7 (WD repeat domain 7)
- CDH1 (cadherin 1)
- ST8SIA3 (ST8 alpha-N-acetyl-neuraminide alpha-2,8-sialyltransferase 3)
- TLR9 (toll like receptor 9)
- SLC5A8 (solute carrier family 5 member 8)
- ENG (endoglin)
- ALPK1 (alpha kinase 1)
- ST8SIA6 (ST8 alpha-N-acetyl-neuraminide alpha-2,8-sialyltransferase 6)
- ERMN (ermin)
- CCL2 (C-C motif chemokine ligand 2)
- FRYL (FRY like transcription coactivator)
- MRPS7 (mitochondrial ribosomal protein S7)
- IPO5 (importin 5)
- ATP5IF1 (ATP synthase inhibitory factor subunit 1)
- ST6GALNAC6 (ST6 N-acetylgalactosaminide alpha-2,6-sialyltransferase 6)
- RAG2 (recombination activating 2)
- HTR1E (5-hydroxytryptamine receptor 1E)
- CLDN4 (claudin 4)
- ARHGEF15 (Rho guanine nucleotide exchange factor 15)
- HPRT1 (hypoxanthine phosphoribosyltransferase 1)
- CLDN7 (claudin 7)
- HCLS1 (hematopoietic cell-specific Lyn substrate 1)
- ST6GALNAC3 (ST6 N-acetylgalactosaminide alpha-2,6-sialyltransferase 3)
- RNF112 (ring finger protein 112)
- CLDN1 (claudin 1)
- PLK4 (polo like kinase 4)
- IL4 (interleukin 4)
- PI3 (peptidase inhibitor 3)
- CTRB2 (chymotrypsinogen B2)
- PRB2 (proline rich protein BstNI subfamily 2)
- EPYC (epiphycan)
- VCL (vinculin)
- ADCY10 (adenylate cyclase 10)
- CTRB1 (chymotrypsinogen B1)
- CTTN (cortactin)
- HIGD1C (HIG1 hypoxia inducible domain family member 1C)
- MARVELD1 (MARVEL domain containing 1)
- PXDNL (peroxidasin like)
- PXDN (peroxidasin)
- CD8A (CD8 subunit alpha)
- YME1L1 (YME1 like 1 ATPase)
- ST6GALNAC2 (ST6 N-acetylgalactosaminide alpha-2,6-sialyltransferase 2)
